Neutrophil Extracellular Trap Formation
Homo sapiens, Harmonizome dataset DisGeNET Gene-Disease Associations

Link: https://www.disgenet.org/browser/0/1/0/C4324563
Set type: disease
Association: gene-disease associations curated from genetic association studies
Measurement: genetic association by data aggregation from genome-wide association and other genetic association studies

Genes (54):
ACE, CAMP, CASP1, CLEC5A, CLEC6A, COX8A, CRP, CXCL2, CXCL8, DECR1, ELANE, ELK3, EPHB1, EPHB2, ESR1, ESR2, F3, GPER1, H3C1, H3C10, H3C11, H3C12, H3C2, H3C3, H3C4,
H3C6, H3C7, H3C8, HMGB1, IL18, IL1A, IL1B, IL1RN, IL33, MAPK1, MPO, MTOR, NLRP3, P2RY6, PADI4, PCSK9, PROC, RETN, RIPK1, SH2D1A, SIRT3, SLC6A2, THBD, TIMP1, TNF,
TRPM2, UNC13D, VIP, VWF
